Mon1-Ccz1 complex (GO:0035658)
Mus musculus, miEAA, GO Annotations indirect mature

microRNAs (4):
- mmu-miR-466l-5p
- mmu-miR-466i-5p
- mmu-miR-466d-5p
- mmu-miR-466k
